vulB2
Caenorhabditis elegans, Alliance of Genome Resources curated wild-type expression

adult vulval toroid cell, B2.

Identifier: WBbt:0006764
Parent terms: is a vulval cell
Child terms with annotated genes: vulB2 posterior (2); vulB2 anterior (1)

Genes expressed here (61):
- lpr-3 (Lipocalin domain-containing protein): (L4.5 larva Ce, expression assay) PMID:32636811
- lin-11 (Protein lin-11): (Nematoda Life Stage, in situ reporter) PMID:19104047; (Nematoda Life Stage, in situ reporter) PMID:11546744; 1 more
- noah-1 (uncharacterized protein): (L4.5 larva Ce, expression assay) PMID:32636811; (L4.4 larva Ce, expression assay) PMID:32636811
- itr-1 (Inositol 1,4,5-trisphosphate receptor itr-1): (Nematoda Life Stage, in situ reporter) PMID:10499793
- smp-1 (Sema domain-containing protein;Semaphorin-1A): (Nematoda Life Stage, in situ reporter) PMID:15936335
- eor-2 (EOR-2): (Nematoda Life Stage, in situ reporter) PMID:12130541
- cdf-1 (Cation diffusion facilitator family protein 1;Zinc transporter 1): (Nematoda Life Stage, in situ reporter) PMID:12015965
- nid-1 (Nidogen): (Nematoda Life Stage, immunohistochemistry) PMID:11071916
- sma-1 (Spectrin beta chain): (Nematoda Life Stage, expression assay) PMID:37396793
- nhr-67 (Nuclear hormone receptor family member nhr-67): (Nematoda Life Stage, in situ reporter) PMID:17465684
- grl-10 (Ground-like domain-containing protein): (Nematoda Life Stage, in situ reporter) PMID:17076889
- sur-2 (Mediator of RNA polymerase II transcription subunit 23): (Nematoda Life Stage, in situ reporter) PMID:7557379
- evl-20 (ADP-ribosylation factor-like protein 2): (Nematoda Life Stage, in situ reporter) PMID:12015966
- sym-1 (Leucine-rich repeat-containing protein let-4): (L4.4 larva Ce, expression assay) PMID:32975517; (L4.5 larva Ce, expression assay) PMID:32975517
- best-13 (Bestrophin homolog 13): (L4.4 larva Ce, in situ reporter) PMID:26066484; (L4.1 larva Ce, in situ reporter) PMID:26066484; 8 more
- cht-3 (Chitinase-like protein C25A8.4): (Nematoda Life Stage, in situ reporter) PMID:11997343
- grd-5 (Ground-like domain-containing protein): (Nematoda Life Stage, in situ reporter) PMID:17076889
- dre-1 (F-box domain-containing protein;F-box protein dre-1): (Nematoda Life Stage, in situ reporter) PMID:17336909
- unc-73 (CRAL-TRIO domain-containing protein;DH domain-containing protein;Rho guanine nucleotide exchange factor 26;Triple functional domain protein): (Nematoda Life Stage, in situ reporter) PMID:9529254
- mab-20 (Semaphorin-2A): (Nematoda Life Stage, in situ reporter) PMID:10648234
- sqv-7 (UDP-sugar transporter sqv-7): (Nematoda Life Stage, immunohistochemistry) PMID:12391314
- daf-12 (Nuclear hormone receptor HR3;Nuclear hormone receptor family member daf-12): (Nematoda Life Stage, in situ reporter) PMID:10859169
- ceh-2 (Homeobox protein ceh-2): (L4.2 larva Ce, in situ reporter) PMID:26066484; (L4.9 larva Ce, in situ reporter) PMID:26066484; 8 more
- sqv-1 (UDP-glucuronate decarboxylase): (Nematoda Life Stage, immunohistochemistry) PMID:12391314
- egl-26 (Egg-laying defective protein 26): (L4.4 larva Ce, in situ reporter) PMID:26066484; (L4.8 larva Ce, in situ reporter) PMID:26066484; 8 more
- ins-7 (Insulin-like peptide 7;putative insulin-like peptide beta-type 4): (Nematoda Life Stage, in situ reporter) PMID:11274053
- mig-2 (Ras-related C3 botulinum toxin substrate 1;Signal recognition particle protein): (Nematoda Life Stage, in situ reporter) PMID:9298900
- lin-25 (Protein lin-25): (Nematoda Life Stage, immunohistochemistry) PMID:9806929
- spc-1 (Spectrin alpha chain): (Nematoda Life Stage, expression assay) PMID:37396793
- let-413 (PDZ domain-containing protein;Protein Scribble homolog let-413): (Nematoda Life Stage, immunohistochemistry) PMID:10878806
- vab-10 (Calponin-homology (CH) domain-containing protein;GAR domain-containing protein;Microtubule-actin cross-linking factor 1;Nesprin-1;Spectrin beta chain): (Nematoda Life Stage, expression assay) PMID:37396793
- sel-2 (Putative neurobeachin homolog): (Nematoda Life Stage, in situ reporter) PMID:17215302
- nas-37 (Zinc metalloproteinase nas-37): (Nematoda Life Stage, in situ reporter) PMID:15539494
- alx-1 (Apoptosis-linked gene 2-interacting protein X 1): (Nematoda Life Stage, in situ reporter) PMID:16236769
- rabi-1 (GDP/GTP exchange factor Sec2 N-terminal domain-containing protein): (Nematoda Life Stage, in situ reporter) PMID:11997343
- cdh-3 (Cadherin-3): (Nematoda Life Stage, in situ reporter) PMID:9012534
- vang-1 (Vang-like protein): (Nematoda Life Stage, in situ reporter) PMID:18724937
- baz-2 (Bromodomain adjacent to zinc finger domain protein 2): (Nematoda Life Stage, in situ reporter); (Nematoda Life Stage, in situ reporter) PMID:10850666
- mrp-1 (ABC-type glutathione-S-conjugate transporter): (Nematoda Life Stage, in situ reporter) PMID:15983401; (Nematoda Life Stage, in situ reporter) PMID:8947035
- src-1 (Tyrosine protein-kinase src-1): (Nematoda Life Stage, in situ reporter) PMID:12527374
- rcan-1 (Calcipressin-like protein): (Nematoda Life Stage, in situ reporter) PMID:12684004
- grl-15 (Ground-like domain-containing protein): (Nematoda Life Stage, in situ reporter) PMID:17076889
- csk-1 (Serine-threonine/tyrosine-protein kinase catalytic domain-containing protein;Tyrosine-protein kinase csk-1): (Nematoda Life Stage, in situ reporter) PMID:12527374
- dhs-31 (C-factor): (Nematoda Life Stage, in situ reporter) PMID:14516686; (Nematoda Life Stage, in situ reporter) PMID:19104047
- dpy-31 (Zinc metalloproteinase dpy-31): (Nematoda Life Stage, in situ reporter) PMID:15579684
- egl-18 (Putative transcription factor egl-18): (Nematoda Life Stage, in situ reporter) PMID:14975731; (Nematoda Life Stage, in situ reporter) PMID:12399309
- let-60 (Ras protein let-60): (Nematoda Life Stage, in situ reporter) PMID:9533963
- F44B9.5 (Lipid droplet-regulating VLDL assembly factor AUP1 homolog): (Nematoda Life Stage, in situ reporter) PMID:11997343
- plx-1 (Sema domain-containing protein): (Nematoda Life Stage, in situ reporter) PMID:15936335; (Nematoda Life Stage, in situ reporter) PMID:11959816; 1 more
- ins-4 (putative insulin-like peptide beta-type 1): (Nematoda Life Stage, in situ reporter) PMID:11274053
- gpb-1 (Guanine nucleotide-binding protein subunit beta-1;WD_REPEATS_REGION domain-containing protein): (Nematoda Life Stage, immunohistochemistry) PMID:8752216
- nck-1 (NCK (Non-Catalytic region of tyrosine Kinase) adaptor protein family): (Nematoda Life Stage, in situ reporter) PMID:21443870
- sca-1 (Calcium-transporting ATPase): (Nematoda Life Stage, immunohistochemistry) PMID:11167007
- par-3 (PDZ domain-containing protein;Partitioning defective protein 3): (Nematoda Life Stage, immunohistochemistry) PMID:15151982
- dab-1 (PID domain-containing protein): (Nematoda Life Stage, in situ reporter) PMID:14630941
- unc-70 (Spectrin beta chain): (Nematoda Life Stage, expression assay) PMID:37396793
- lin-36 (Protein lin-36): (Nematoda Life Stage, in situ reporter) PMID:10393123
- grl-4 (Ground-like domain-containing protein): (Nematoda Life Stage, in situ reporter) PMID:17076889
- rfl-1 (NEDD8-activating enzyme E1 catalytic subunit): (Nematoda Life Stage, in situ reporter) PMID:19528325
- hda-1 (Histone deacetylase 1): (Nematoda Life Stage, in situ reporter) PMID:23797102
- pop-1 (Protein pop-1): (Nematoda Life Stage, immunohistochemistry) PMID:9458047

Further genes annotated to more specific terms (2):
- nhr-57 (Nuclear hormone receptor family member nhr-57)
- mab-5 (Homeobox protein mab-5)
